Organism: Homo sapiens
Source: miEAA, NPInter precursor

microRNAs (12):
hsa-mir-148a, hsa-mir-29c, hsa-mir-24-1, hsa-mir-206, hsa-mir-181d, hsa-mir-181c, hsa-mir-196a-2, hsa-mir-6838, hsa-mir-216b, hsa-mir-148b, hsa-mir-107, hsa-mir-98

microRNA set: CSNK1D
